Organism: Homo sapiens
Source: ChEA3 tissue library, innate immunity
Content: genes co-expressed with the factor in samples of this tissue

Co-expressed genes (300):
EIF3A, ELOVL4, INTS2, POLR2A, LMTK2, PUM1, KRTAP5-1, ZNF322, CUL3, ALS2, ASH1L, DNAH10, YTHDC1, HNRNPH3, NPY1R, KLHL24, AFF4, CFAP53, CHD2, KRTAP5-2, ARHGAP12, LVRN, CEP162, SLC6A15, HRK,
TNRC6C, UBR5, KANSL1, RP11-104H15.12, NUCLEOLIN, KCTD8, ATF7IP, METAP2, MEX3C, ZNF721, ANKRD31, TINCR, BEND3P3, ESF1, RP11-35N6.6, SBNO1, FUBP1, HNRNPH1, HMGB1P20, NUTM2F, SCAF8, GOLGA6A, SLMAP, KAT6A, TNRC6A,
TRIM75, CAMSAP3, MRPS31P2, PCF11, SLC25A31, RSRC2, KIDINS220, CFAP210, TTC36, PTP4A2P1, NAALAD2, PARD6G, PCDH19, STAG1, OOSP1, HSD11B2, TET3, TNXB, C1orf116, CFAP20, RBM24, RP11-2C24.5, SFPQ, SPPL3, GOLGA6B,
LRRC66, MATCAP2, CYP2U1, ZNF644, ATXN2, RSPH4A, FNDC7, NPM1, WDR19, SON, FGF2, GAGE10, PCDHAC1, RAI2, CSPP1, ARMH4, ZDBF2, GATAD2B, CDKL4, JMY, OTUD3, DNAJA1, YBX1P2, PIWIL2, UPF2,
TRA2A, UBXN7, AC006486.9, CREBRF, ARID4B, SLC8A2, KMT2A, SLTM, FAM168B, KIAA0753, LRRC37B, HSPA4, PLK2, EIF4A2, YTHDF3, MKRN3, FNIP1, RMND5A, TACR3, FUBP3, TNFRSF10D, PCDHA12, HNRNPCP1, SOCS5, RCOR3,
AC019097.7, MAP7D2, ZMYM2, YTHDF1, EPHA4, EFNA3, ZRANB1, RP11-428P16.2, SNAPC1, ENTPD3, DLX2, ACOT12, ZNF300, PPP1R3F, UBFD1, EDA2R, RPS15AP36, DYRK1A, WASHC2A, RRN3, TRIM64EP, SREK1, ATG14, SRSF10, FXR1,
ARL5AP3, TPTE2, PHF24, LNP1, MEX3B, RNMT, WNT11, FBXW7, MYH2, ZC3H18, ZIM2, PPM1AP1, PTCH1, TSC1, C2orf66, ANKRD11, RPSAP44, MRPS15P1, DMPK, CC2D2A, KMT5B, BDP1, NAA16, PPIG, KLHL15,
PNN, ADGRV1, ZBTB11, SETD2, RP11-849F2.7, CCDC181, HSFY3P, SPART, OR2H2, TUFT1, RPSAP52, RSF1, RNASEH1P1, MBTD1, ERCC6L2, IMPG1, USP31, CAVIN4, GHC-602D8.2, RP11-175I6.1, SPDYA, HSP90AB2P, KDM5B, CTRB2, NMU,
WASHC2C, GKAP1, YLPM1, PPM1D, SMC3, CFAP43, HOOK1, GPR62, SMC4, ELAVL3, WDR47, CTD-2666L21.1, ZNF432, HELZ, SH3BGRL2, EFNA2, PREPL, UBR1, GRID1, TRIM64, CRKL, PHIP, GAL3ST1, IRX5, PPIL4,
SCN8A, EP300, JPH1, IRS2, RABGAP1, AKAP9, GRB14, SCAND3, TNKS, LUC7L3, HAUS6, IRS4, SOCS7, CNOT6, PTBP2, POGZ, APPBP2, EPC1, USP7, DHX36, TEKT1, FOXJ1, TRIP11, PHF20L1, GLYR1,
MED1, TMEM151B, MIB1, PPP4R3A, PRPF38A, CDR1, AASS, PRRT1, UBE3A, TCERG1, ADAM5, FBXO3, HSPA12A, GNL1, RP11-231C14.4, PABPC1, RYR2, RPRD1A, KAT6B, ILF3, ZNF507, TARDBP, PUM2, UNC119B, ADAMTS20,
SNIP1, MAP3K19, SRD5A2, CHD1, CCNT1, LUC7L2, ZMYM4, TIGD3, ATAD5, LGR5, LARP1B, DDX3X, KANSL1L, OVGP1, NF1, ILDR2, MINDY2, KCNT2, PM20D2, GPSM2, MARK2P6, RAB22A, NCOA6, SIRT1, VN1R67P

Transcription factor: BPTF (bromodomain PHD finger transcription factor)
